Mucinous cystadenocarcinoma
Homo sapiens, miEAA, MNDR precursor

microRNAs (7):
hsa-mir-451a, hsa-mir-4328, hsa-mir-200c, hsa-mir-1-1, hsa-mir-21, hsa-mir-200b, hsa-mir-223
